microRNA set: alkylglycerone-phosphate synthase activity (GO:0008609)
Species: Homo sapiens
Database: miEAA, GO Annotations indirect mature

microRNAs (29):
hsa-miR-1277-5p, hsa-miR-145-5p, hsa-miR-1825, hsa-miR-190a-3p, hsa-miR-203b-3p, hsa-miR-3125, hsa-miR-329-3p, hsa-miR-335-3p, hsa-miR-3613-3p, hsa-miR-362-3p, hsa-miR-3916, hsa-miR-3941, hsa-miR-3978, hsa-miR-4261, hsa-miR-4635, hsa-miR-4643, hsa-miR-4709-3p, hsa-miR-4789-5p, hsa-miR-494-3p, hsa-miR-5011-5p, hsa-miR-5195-3p, hsa-miR-5580-3p, hsa-miR-5689, hsa-miR-603, hsa-miR-6516-3p,
hsa-miR-6859-5p, hsa-miR-7158-3p, hsa-miR-8485, hsa-miR-98-5p
